Organism: Homo sapiens
Source: ChEA3 tissue library, colon
Content: genes co-expressed with the factor in samples of this tissue

Co-expressed genes (300):
EBF2, BEX1, DZIP1, CDO1, MTCL3, GAP43, ZNF423, HTRA1, MN1, MSANTD3-TMEFF1, CCDC136, SYN1, SYT11, CORO2B, PTPRZ1, CALD1, CTNND2, PDE1A, EVC2, NOVA1, CDH4, CDH2, CD5L, TCEA2, AQP7P2,
AQP7P3, STMN4, NREP, MAP6, MEIS3, LOXL3, DRC1, EPHA5, MAP7D1, KIF5A, STMN2, PRKD1, AFF2, GLI2, SMIM43, VIT, CFAP61, SLC35F1, MAP1B, ITSN1, ELAVL4, MAP2, CTF1, BEND5, TSKS,
KCNK2, KIF3C, SCUBE3, EFS, SV2A, RAP1A, DRC11, QKI, INMT-MINDY4, CRISPLD1, ZEB1, CDC27P2, DOK5, SLN, NRP1, COX7A1, CTD-2026G22.1, ADAM12, ANGPTL5, PAPPA, SOBP, IRX6, BCAT1, RP11-40G16.1, RP11-497J7.2,
PNLIPRP3, SFTPD, PTPRS, AC002985.3, PALM2AKAP2, SLC5A7, CIDEA, ITGBL1, EDA2R, TAFA5, CYP4B1, RP11-169K16.8, NAV1, OLFM3, AMPH, RP11-81B10.2, TNNT3, CCDC184, HFM1, RP3-369A17.6, CRYGD, GYPA, DCLK2, NRXN2, GALNT15,
FNDC4, NCAM1, NACAD, CCDC178, ELAVL3, KIAA1549L, PCGF2, CMKLR2, APLP1, PSD, NYAP1, DCC, THPO, TMEM196, CES1P1, CELF3, HMCN1, FMN2, ZNF135, SLITRK1, FAM219A, PDZD4, INA, NRXN3, TTBK1,
EPHB1, STX1B, CHURC1-FNTB, NUDT10, KATNAL1, CHST10, CNTN2, WASF3, GARIN1B, CLIP3, HOXD3, MAPK8IP2, ADCYAP1R1, TMTC1, PKD2, ADGRL2, PLS3, GRM2, PTPRN, MAP4K4, KLHL1, KCNIP3, THSD7B, RCOR2, CASQ1,
DCX, FAM229B, NAP1L3, CRMP1, RALYL, NMNAT2, FAM181A, C7, PIANP, GRIK5, THBS2, KRABD3, MSI1, MARCHF10, TMEM132C, PNMA8A, DUSP26, AKT3, LIX1L, MLLT11, YBX3, RASGEF1C, SLIT2, ASIP, TTYH1,
CTD-2616J11.11, IGDCC3, CLGN, NCAN, DGKI, DPYSL5, SPOCK1, MAGED1, PDE1C, CACHD1, ENOX1, KRABD1, NHLH2, SASH1, DPYSL4, FABP7, TTC28, PPP1R3F, GDAP1L1, ELFN1, FXYD6-FXYD2, ADD2, CTNNA2, MARK4, PTX3,
ZNF532, TUBA1A, ARPC4-TTLL3, OXTR, LTBP2, TAGLN3, CD81, NEUROD4, CCDC181, MAGED4B, TWIST2, ZKSCAN7, FRMD4A, KIF5C, CAP2, PHF21B, DRP2, FABP4, PPP3CB, TOR1AIP1, BICC1, CACNA2D1, NSG2, ASTN1, HAS2,
FNDC5, RAP1BP1, DNER, PNMA2, PLPPR3, ST8SIA2, ZFHX4, ARNT2, GPC2, SPSB4, PAK3, NKAIN1, LAMC1, RHBDL3, SCRT1, SCRT2, BACE1, GKAP1, ALDH1L2, NEUROG1, FEZ1, SEPTIN3, RBAK-RBAKDN, CAMKV, OSMR,
APC2, RAB3IL1, TMEM255A, SHANK3, GRIK3, LAYN, CNNM1, SLIT1, DBN1, MAP1A, LCA5, NHLH1, WDR19, SEMA5B, FBN1, CACNG7, SOX3, NKAIN4, TUBB2B, MOXD1, CTSF, WASF1, PTPRM, CDH10, TENM3,
KIF1A, DLG4, PCDHGB4, UCHL1, P2RX3, NES, CTD-2510F5.6, RTL9, RPS20P20, RFX4, TRAPPC13P1, PALM, SLC6A5, CRABP1, SNAI2, MMP16, FGD1, ADGRA1, PTPN14, F2R, SCN4A, ALPK2, GLIS2, PRRX1, MEGF10

Transcription factor: EBF3 (EBF transcription factor 3)
